# sweat gland development

Organism: Rattus norvegicus
Source: Gene Ontology annotations
Aspect: biological process
Evidence codes: ISO sequence orthology

The progression of the sweat gland over time, from its formation to the mature structure. Sweat glands secrete an aqueous solution that is used in thermoregulation.

Genes annotated directly (1):
- Ext1 (exostosin glycosyltransferase 1): acts upstream of or within, ISO

Identifier: GO:0060792
Parent terms: is a gland development
